Gene list: response to X-ray (GO:0010165)
Species: Caenorhabditis elegans
Database: WormEnrichr library GO Biological Process 2018
Set type: genes annotated to a Gene Ontology biological process

Genes (13):
- baf-1 (Barrier-to-autointegration factor 1)
- cku-70 (Ku domain-containing protein)
- cku-80 (ATP-dependent DNA helicase II subunit 2;Ku C-terminal domain-containing protein;Ku_PK_bind domain-containing protein)
- clk-2 (Telomere length regulation protein clk-2)
- emr-1 (Emerin homolog 1)
- him-1 (Structural maintenance of chromosomes protein 1)
- him-6 (RecQ-like DNA helicase blm-1)
- lem-2 (LEM protein 2)
- lem-3 (Ankyrin repeat and LEM domain-containing protein 1 homolog)
- msh-2 (DNA mismatch repair proteins mutS family domain-containing protein)
- rcq-5 (ATP-dependent DNA helicase)
- smk-1 (Serine/threonine-protein phosphatase 4 regulatory subunit 3-like central domain-containing protein)
- umps-1 (Orotidine 5'-phosphate decarboxylase)
